Organism: Homo sapiens
Source: Harmonizome dataset HMDB Metabolites of Enzymes
Set type: metabolite
Association: protein-metabolite associations by manual literature curation
Measurement: association by literature curation

Genes (34):
- APOA1 (apolipoprotein A1)
- APOA4 (apolipoprotein A4)
- APOA5 (apolipoprotein A5)
- APOB (apolipoprotein B)
- APOC3 (apolipoprotein C3)
- APOE (apolipoprotein E)
- CD36 (CD36 molecule (CD36 blood group))
- CEL (carboxyl ester lipase)
- CES1 (carboxylesterase 1)
- CETP (cholesteryl ester transfer protein)
- CPT1A (carnitine palmitoyltransferase 1A)
- CPT1B (carnitine palmitoyltransferase 1B)
- CPT2 (carnitine palmitoyltransferase 2)
- DGAT1 (diacylglycerol O-acyltransferase 1)
- DGAT2 (diacylglycerol O-acyltransferase 2)
- LIPA (lipase A, lysosomal acid type)
- LIPC (lipase C, hepatic type)
- LIPE (lipase E, hormone sensitive type)
- LIPF (lipase F, gastric type)
- LIPG (lipase G, endothelial type)
- LPL (lipoprotein lipase)
- MGLL (monoglyceride lipase)
- MOGAT1 (monoacylglycerol O-acyltransferase 1)
- MOGAT2 (monoacylglycerol O-acyltransferase 2)
- MOGAT3 (monoacylglycerol O-acyltransferase 3)
- MTTP (microsomal triglyceride transfer protein)
- P4HB (prolyl 4-hydroxylase subunit beta)
- PLB1 (phospholipase B1)
- PNLIP (pancreatic lipase)
- PNLIPRP1 (pancreatic lipase related protein 1)
- PNLIPRP2 (pancreatic lipase related protein 2 (gene/pseudogene))
- PNPLA3 (patatin like domain 3, 1-acylglycerol-3-phosphate O-acyltransferase)
- PNPLA4 (patatin like domain 4, phospholipase and triacylglycerol lipase)
- SLC27A1 (solute carrier family 27 member 1)

Gene set: TG(20:3(5Z,8Z,11Z)/20:0/20:2n6)
Link: http://www.hmdb.ca/metabolites/HMDB50946
